Organism: Bos taurus
Source: Gene Ontology annotations
Aspect: biological process
Evidence codes: IBA biological aspect of ancestor; IEA electronic annotation

Genes annotated directly (4):
- CDT1 (chromatin licensing and DNA replication factor 1): involved in, IEA
- GMNC (geminin coiled-coil domain containing): involved in, IBA
- MCIDAS (multiciliate differentiation and DNA synthesis associated cell cycle protein): involved in, IBA; IEA
- TICRR (TOPBP1 interacting checkpoint and replication regulator): involved in, IBA; IEA

GO term: regulation of DNA-templated DNA replication initiation
Any process that modulates the frequency, rate or extent of initiation of DNA-dependent DNA replication; the process in which DNA becomes competent to replicate. In eukaryotes, replication competence is established in early G1 and lost during the ensuing S phase.
Identifier: GO:0030174
Synonyms: DNA replication licencing; DNA replication licensing; regulation of DNA-dependent DNA replication initiation
Parent terms: is a regulation of DNA-templated DNA replication
Regulates: regulates DNA replication initiation
